Organism: Mus musculus
Source: CellMarker 2.0
Tissue: Bone marrow
Condition: normal

Marker genes (4):
- Lin: single-cell sequencing (PMID 28584094)
- Cd34 (CD34 antigen): single-cell sequencing (PMID 28584094)
- Kit (Kit proto-oncogene receptor tyrosine kinase): single-cell sequencing (PMID 28584094)
- Ly6a (lymphocyte antigen 6 family member A): reported as Sca-1; single-cell sequencing (PMID 28584094)

Cell type: Granulocyte-monocyte progenitor, Bone marrow
Papers: Reconstructing blood stem cell regulatory network models from single-cell molecular profiles. Proceedings of the National Academy of Sciences of the United States of America 2017 (PMID 28584094)
